GO term: glutamate-gated receptor activity
Species: Sus scrofa
Database: Gene Ontology annotations
Description: Catalysis of the transmembrane transfer of an ion by a channel that opens when glutamate has been bound by the channel complex or one of its constituent parts.
Identifier: GO:0004970
Synonyms: ionotropic glutamate receptor activity
Parent terms: is a dicarboxylic acid transmembrane transporter activity; is a glutamate receptor activity; is a amino acid transmembrane transporter activity; is a transmitter-gated monoatomic ion channel activity
Child terms with annotated genes: AMPA glutamate receptor activity (5); NMDA glutamate receptor activity (7); kainate selective glutamate receptor activity (3); glutamate-gated calcium ion channel activity (6)
Aspect: molecular function
Evidence codes: IEA electronic annotation

Genes annotated directly (1):
- GRIK5 (glutamate ionotropic receptor kainate type subunit 5): contributes to, IEA

Genes annotated directly: enables, IEA (4):
- GRIN2D (glutamate ionotropic receptor NMDA type subunit 2D)
- GRIK2 (glutamate ionotropic receptor kainate type subunit 2)
- GRIA2 (glutamate ionotropic receptor AMPA type subunit 2)
- GRIK3 (glutamate ionotropic receptor kainate type subunit 3)

Further genes annotated to more specific terms (11):
- GRIN2B (glutamate ionotropic receptor NMDA type subunit 2B)
- GRID1 (glutamate ionotropic receptor delta type subunit 1)
- GRID2 (glutamate ionotropic receptor delta type subunit 2)
- GRIN3B (glutamate ionotropic receptor NMDA type subunit 3B)
- GRIN2C (glutamate ionotropic receptor NMDA type subunit 2C)
- GRIN3A (glutamate ionotropic receptor NMDA type subunit 3A)
- GRIN2A (glutamate ionotropic receptor NMDA type subunit 2A)
- GRIA4 (glutamate ionotropic receptor AMPA type subunit 4)
- GRIA1 (glutamate ionotropic receptor AMPA type subunit 1)
- GRIN1 (glutamate ionotropic receptor NMDA type subunit 1)
- GRIA3 (glutamate ionotropic receptor AMPA type subunit 3)
